Enterovirus B 1D(VP1)
Homo sapiens, Enrichr library Virus-Host PPI P-HIPSTer 2020

Set type: human proteins that interact, or are predicted to interact, with a virus or viral protein
Resource: http://phipster.org/

Genes (47):
SUMO2, BRCA1, CFHR5, C4BPB, YWHAB, ARHGEF4, CSMD2, CD46, CD55, SELP, FBLN7, BAG3, GABBR1, YWHAH, CFHR4, ICAM1, SRPK2, CFH, SRPX, SVEP1, CSNK2A2, SFN, UBC, CSNK2A1, YWHAQ,
EP300, FN1, YWHAE, YWHAZ, TP53, CFHR1, YWHAG, CFHR3, KIR3DS1, CSMD1, STAT3, ATM, LILRB1, STAT1, GRB2, SRC, PFAS, EZR, NPM1, VCAM1, LILRB2, CD8A
